Gene set: atrial septum morphogenesis
Species: Homo sapiens
Database: Harmonizome dataset GO Biological Process Annotations
Description: The developmental process in which atrial septum is generated and organized. The atrial septum separates the upper chambers (the atria) of the heart from one another. (Gene Ontology, GO_0060413)
Link: http://amigo.geneontology.org/amigo/term/GO:0060413
Set type: biological process
Association: gene-biological process associations from curated gene annotations
Measurement: association by literature curation

Genes (14):
ACVR1, CCN1, GATA4, GJA5, HEY2, ISL1, NKX2-5, NOTCH2, NSD2, SMO, SOX4, TBX20, TBX5, ZFPM1
